absent eyelids
Mus musculus, Mouse Genome Informatics, Mammalian Phenotype annotations of single-gene genotypes

missing skin folds covering the front of the eyeball when closed

Identifier: MP:0001341
Synonyms: ablepharia; ablepharon; absent blephara; absent blepharon; absent eye lids; absent palpebra
Parent terms: is a abnormal eyelid morphology
Child terms with annotated genes: cryptophthalmos (3)

Genes whose perturbation gives this phenotype (11):
- Trp63 (transformation related protein 63): Trp63<tm1Fmc>/Trp63<tm1Fmc> PMID:10227294
- Cecr2 (CECR2, histone acetyl-lysine reader): Cecr2<Gt(pGT1)1Hemc>/Cecr2<Gt(pGT1)1Hemc> PMID:15640247
- Frem1 (Fras1 related extracellular matrix protein 1): Frem1<bat>/Frem1<bat> PMID:15345741
- Gab1 (growth factor receptor bound protein 2-associated protein 1): Gab1<tm1Thir>/Gab1<tm1Thir> PMID:10779359
- Fgfr2 (fibroblast growth factor receptor 2): Fgfr2<tm1.1Dsn>/Fgfr2<tm1.1Dsn> PMID:10631169; Fgfr2<tm3Dsn>/Fgfr2<tm3Dsn> PMID:11180951
- gp (gaping lids): gp/gp PMID:10818208
- Tfap2a (transcription factor AP-2, alpha): Tfap2a<tm1Will>/Tfap2a<tm1Will> PMID:9918694
- Scrib (scribbled planar cell polarity): Scrib<Crc>/Scrib<Crc> PMID:10862153
- Zfp750 (zinc finger protein 750): Zfp750<tm1b(EUCOMM)Wtsi>/Zfp750<tm1b(EUCOMM)Wtsi> PMID:37115925
- Celsr1 (cadherin, EGF LAG seven-pass G-type receptor 1): Celsr1<Crsh>/Celsr1<Crsh> PMID:12842012; Celsr1<Scy>/Celsr1<Scy> PMID:12842012
- Egfr (epidermal growth factor receptor): Egfr<tm1Mag>/Egfr<tm1Mag> PMID:7618084

Further genes annotated to more specific terms (2):
- Frem2 (Fras1 related extracellular matrix protein 2)
- Fras1 (Fraser extracellular matrix complex subunit 1)
